Organism: Saccharomyces cerevisiae S288C
Source: Saccharomyces Genome Database phenotype annotations

Genes whose perturbation gives this phenotype (6):
- COX16 (Cox16p): null, classical genetics, mutants grown to post-diauxic phase and then subject to desi, intolerant with less than 10% survival after the drying process PMID:20963216
- DCS1 (5'-(N(7)-methyl 5'-triphosphoguanosine)-(mRNA) diphosphatase): null, classical genetics, mutants grown to post-diauxic phase and then subject to desi, intolerant with less than 10% survival after the drying process PMID:20963216
- RIM15 (protein kinase RIM15): null, classical genetics, mutants grown to post-diauxic phase and then subject to desi, intolerant with less than 10% survival after the drying process PMID:20963216
- SNF1 (AMP-activated serine/threonine-protein kinase catalytic subunit SNF1): null, classical genetics, mutants grown to post-diauxic phase and then subject to desi, intolerant with less than 10% survival after the drying process PMID:20963216
- SNF4 (AMP-activated serine/threonine-protein kinase regulatory subunit SNF4): null, classical genetics, mutants grown to post-diauxic phase and then subject to desi, intolerant with less than 10% survival after the drying process PMID:20963216
- TDH1 (glyceraldehyde-3-phosphate dehydrogenase (phosphorylating) TDH1): null, classical genetics, mutants grown to post-diauxic phase and then subject to desi, intolerant with less than 10% survival after the drying process PMID:20963216

Phenotype: desiccation resistance: absent
The level of resistance to air-drying or desiccation stress.
